Organism: Mus musculus
Source: miEAA, GO Annotations indirect mature

microRNAs (22):
- mmu-miR-105
- mmu-miR-129-1-3p
- mmu-miR-129-2-3p
- mmu-miR-150-5p
- mmu-miR-19b-3p
- mmu-miR-24-3p
- mmu-miR-291a-3p
- mmu-miR-294-3p
- mmu-miR-295-3p
- mmu-miR-301b-3p
- mmu-miR-302a-3p
- mmu-miR-302b-3p
- mmu-miR-302d-3p
- mmu-miR-3064-5p
- mmu-miR-3085-3p
- mmu-miR-3110-5p
- mmu-miR-324-3p
- mmu-miR-340-5p
- mmu-miR-5125
- mmu-miR-5127
- mmu-miR-541-5p
- mmu-miR-669b-5p

microRNA set: positive regulation of oxidoreductase activity (GO:0051353)
